GO term: Wnt-Frizzled-LRP5/6 complex
Species: Sus scrofa
Database: Gene Ontology annotations
Description: A protein complex containing a secreted Wnt protein associated with its receptor, Frizzled (Fz), and co-receptor low density lipoprotein receptor-related protein 5 (LRP5) or LRP6.
Identifier: GO:1990851
Synonyms: Wnt-FZD-LRP5/6 trimeric complex; Wnt.Fz.LRP ternary complex
Parent terms: is a plasma membrane protein complex
Aspect: cellular component
Evidence codes: IEA electronic annotation

Genes annotated directly (2):
- LRP6 (LDL receptor related protein 6): part of, IEA
- WNT3A (Wnt family member 3A): part of, IEA
